Systemic candidiasis
Homo sapiens, Enrichr library Rare Diseases AutoRIF Gene Lists

Set type: genes associated with a disease
Resource: https://amp.pharm.mssm.edu/geneshot/

Genes (159):
KLK1, SPP1, RAD52, SRC, GRP, PTMS, TGM2, SOCS1, CAPS, KY, MUC1, F2, ARHGEF1, CRP, TNFRSF4, TRAF3IP2, AMPH, BATF3, PENK, MAL, C2, FGG, PALM, MIF, HBD,
TLR2, CXCL5, VAV3, IL17RA, CDR2, LAT, INHCAP, SLA, CXCL2, BLM, IL33, GPI, C3, APOE, VAV1, NOS2, IL6, SHD, LIPE, TNF, CD19, ECE1, TLR5, POLE, PIP,
IL17A, IDE, HSPA1A, IL17C, COL1A2, COL3A1, FAS, LIG4, CX3CL1, LDLR, CDR1, AIRE, IL10, CEBPB, AQP1, CCL2, CCR2, PSD2, MAK, TNFRSF18, CD80, CD44, NOA1, TG, GAPDH,
CLEC7A, IL1B, CPM, CD86, CA2, CXCL1, WASL, BAD, NNT, CYBB, CARD9, GALE, KIT, CXCR1, PGK1, PIR, TPO, GAL, LUM, CD4, NAT1, IL13, NRG1, HMX1, BOLL,
APCS, SCT, RHO, CXCL13, AGK, DPP3, TLR7, ACTA2, MID1, CAP1, BMP6, TEC, PLA2G5, ARC, RECK, STAT3, CIT, MIP, SCD, TGFB2, UBC, NQO1, CSF3R, ERG, BST1,
COL4A1, MALL, TYK2, TF, CXCR2, HAMP, STS, CX3CR1, MPL, ENO1, PES1, SAT1, CD101, THBS1, MCC, CD14, ELL, IL15, C5, IL2, TGFB3, MPO, CCR1, FANCI, SYK,
IRF1, TGFB1, STAT1, BCR, LGALS3, COIL, KCP, MYD88, STAR
